GO0015696 ammonium transport
Mus musculus, miEAA, miRWalk GO mature

microRNAs (4):
- mmu-miR-136-5p
- mmu-miR-15a-5p
- mmu-miR-324-3p
- mmu-miR-9-5p
